Phenotype: decreased respiratory epithelial chloride transmembrane transport
Species: Mus musculus
Database: Mouse Genome Informatics, Mammalian Phenotype annotations of single-gene genotypes
Description: decrease in the directed movement of a chloride from one side of the respiratory epithelial cell membrane to the other
Identifier: MP:0014028
Synonyms: reduced respiratory epithelial chloride transmembrane transport
Parent terms: is a abnormal respiratory epithelial chloride transmembrane transport

Genes whose perturbation gives this phenotype (1):
- Cftr (CF transmembrane conductance regulator): Cftr<tm1Cam>/Cftr<tm1Cam> PMID:7685652; Cftr<tm1Unc>/Cftr<tm1Unc> PMID:15246977; Cftr<tm1Hgu>/Cftr<tm1Hgu> PMID:1382232; 9 more
